Set: axon regeneration (GO:0031103)
Species: Drosophila melanogaster
Database: FlyEnrichr library GO Biological Process GeneRIF
Set type: genes linked to the term through PubMed papers that mention both

Genes (16):
- Akt (Akt kinase)
- ban
- DAAM (Dishevelled Associated Activator of Morphogenesis)
- dl (dorsal)
- Eb1 (Eb1)
- hiw (highwire)
- hpo (hippo)
- N (Notch)
- nej (nejire)
- Nmnat (Nicotinamide mononucleotide adenylyltransferase)
- pros (prospero)
- Pten (Phosphatase and tensin homolog)
- shot (short stop)
- SkpA (SKP1-related A)
- Strip (Striatin interacting protein)
- wnd (wallenda)
